thyroid hormone metabolic process
Rattus norvegicus, Gene Ontology annotations

The chemical reactions and pathways involving any of the compounds secreted by the thyroid gland, largely thyroxine and triiodothyronine.

Identifier: GO:0042403
Synonyms: thyroid hormone metabolism
Parent terms: is a modified amino acid metabolic process; is a phenol-containing compound metabolic process; is a hormone metabolic process
Child terms with annotated genes: thyroid hormone generation (16); thyroid hormone catabolic process (3)
Aspect: biological process
Evidence codes: IBA biological aspect of ancestor; IDA direct assay; IEA electronic annotation; ISO sequence orthology; ISS sequence or structural similarity; TAS traceable author statement

Genes annotated directly (14):
- Sult1a1 (sulfotransferase family 1A member 1): involved in, ISS; ISO
- Duox2 (dual oxidase 2): acts upstream of or within, ISO
- Ttr (transthyretin): involved in, TAS PMID:11995998
- Sult2a1 (sulfotransferase family 2A member 1): involved in, ISO
- Gcnt4 (glucosaminyl (N-acetyl) transferase 4): acts upstream of or within, ISO
- Slco4a1 (solute carrier organic anion transporter family, member 4a1): involved in, IDA PMID:11316767
- Iyd (iodotyrosine deiodinase): involved in, ISS; IBA; IEA; ISO
- Sult1b1 (sulfotransferase family 1B member 1): involved in, IDA PMID:8530477; ISO
- Dio3 (iodothyronine deiodinase 3): involved in, TAS PMID:7622463; IBA; IEA; ISO
- Tg (thyroglobulin): acts upstream of or within, ISO
- Crym (crystallin, mu): acts upstream of or within, ISO | involved in, IBA
- Dio1 (iodothyronine deiodinase 1): involved in, IDA PMID:7744884; IBA
- Slc16a2 (solute carrier family 16 member 2): acts upstream of, ISO
- Dio2 (iodothyronine deiodinase 2): involved in, TAS PMID:11934678; IDA PMID:15550511; IBA; IEA; 1 more

Further genes annotated to more specific terms (12):
- Cga (glycoprotein hormones, alpha polypeptide)
- Cpq (carboxypeptidase Q)
- Ctsb (cathepsin B)
- Ctsk (cathepsin K)
- Ctsl (cathepsin L)
- Duox1 (dual oxidase 1)
- Foxe1 (forkhead box E1)
- Med1 (mediator complex subunit 1)
- Slc16a10 (solute carrier family 16 member 10)
- Slc26a7 (solute carrier family 26 member 7)
- Slc5a5 (solute carrier family 5 member 5)
- Tpo (thyroid peroxidase)
